# SNU-5

Organism: Homo sapiens
Source: Enrichr library DepMap CRISPR GeneDependency CellLines 2023
Set type: genes whose CRISPR knockout reduces the fitness of a cancer cell line
Resource: https://depmap.org/

Genes (402):
AARS2, ABHD15, ADSS2, AGAP9, AKR1B15, ALG10B, AMBRA1, ANAPC13, ANGPTL6, ANKRD17, ANKRD40, ANKRD49, ANTXRL, AQP12B, AQP7, ARHGAP29, ARHGEF7, ARID4B, ARPC2, ARTN, ASPM, ASS1, ATM, ATP2B1, ATXN10,
AURKAIP1, BARD1, BICDL2, BIRC6, BMF, BOD1L1, BRCA1, BRCA2, BRMS1, BTAF1, C17orf58, C1QBP, C1QTNF4, C1QTNF9B, C9orf78, CA5A, CACNB3, CACYBP, CAD, CAND1, CASC3, CBX1, CCDC12, CEP131, CEP295,
CEP44, CEP85, CFDP1, CHD8, CHTF8, CHTOP, CIP2A, CKS2, CLK2, CMC1, CNN2, CNOT7, CNOT9, COA5, COASY, COG2, COIL, CORO6, COX4I2, COX5B, COX6C, COX8A, COXFA4, CRAMP1, CRYGD,
CTDNEP1, CWC25, CXCL1, CXXC1, CYS1, DAZAP1, DCP2, DCTN1, DDIT3, DDN, DDX19A, DERL2, DHX30, DLST, DNAJA1, DNAJB6, DPY19L2, DPY30, DROSHA, DUS2, DUSP4, EARS2, EDC4, EFR3A, EHMT2,
EIF5AL1, EIF5B, EMC4, EPOP, ERCC1, ERCC4, ESCO2, EXOC2, EXOC8, FAAP100, FAAP20, FAAP24, FAM186B, FAM50A, FANCC, FANCF, FANCM, FARS2, FBXO7, GAGE12H, GART, GDF1, GEN1, GFM2, GGTLC1,
GOLGA6B, GOLGA8R, GON4L, GPATCH1, GPATCH8, GPI, GRK2, GUCA2A, H3-4, HAPLN4, HAPSTR1, HERC2, HOXB9, HSBP1, HSD17B10, HSF1, HSP90AB1, HSPA4, HUS1, HYCC2, IDH3A, IMMT, IMPDH2, INHBE, ITPA,
JUNB, KCTD10, KHDRBS1, KLHL11, KMT5B, KNTC1, KRTAP10-1, KRTAP19-3, KRTAP5-1, KRTAP5-3, LCE1B, LCE3A, LCE4A, LEMD2, LEMD3, LENG1, LIAS, LIG1, LIG3, LIN37, LIPT1, LLPH, LMNA, MAPK1, MARK2,
MCPH1, MDC1, MED10, MED24, METTL1, METTL17, MIIP, MKRN1, MPHOSPH8, MPP3, MRE11, MRPL11, MRPL16, MRPL3, MRPL46, MRPL48, MRPL50, MRPL54, MRPL58, MRPL9, MRPS18B, MRPS2, MRPS25, MRPS26, MRPS27,
MRPS28, MRPS31, MRPS35, MRPS7, MT2A, MXRA7, MYG1, NACA2, NAMPT, NARS2, NDE1, NDUFA13, NFKBIB, NFRKB, NFU1, NIPBL, NMNAT1, NOSIP, NPEPPS, NSMCE2, NSMCE4A, NSUN2, NUP58, NXT1, OR1D5,
OR1E2, OR4C46, OR5L2, OR7C2, OR7G1, PARL, PCIF1, PCNP, PDCD5, PDE12, PDZK1IP1, PGM3, PIF1, PIK3R4, PITRM1, PNISR, POLDIP3, POLR2M, POM121, POTEF, PPP1R35, PPP6C, PPP6R3, PRCC, PRKACA,
PROCA1, PRPF39, PRRC2A, PTBP1, PTGES3, PTP4A1, PUM1, PUS3, PYM1, QRSL1, RAB10, RAB15, RAB1A, RAB6A, RANBP1, RB1CC1, RBM10, RBM18, RBM5, RCC1L, RCOR2, RFK, RFWD3, RGP1, RHNO1,
RIF1, RNASEH2A, RNASEH2C, RND1, RNF10, RNF168, RPRD1B, RPRD2, RRP36, RSRC2, RTRAF, RTTN, SCAF4, SCGB1D1, SCNM1, SCYL1, SDHAF2, SDHB, SFTA2, SHLD1, SHLD2, SIGLEC11, SINHCAF, SLC12A7, SLC25A18,
SLC25A26, SLC25A5, SLC30A9, SLC3A2, SLC7A5, SLX4, SMARCD1, SMDT1, SMS, SNAP29, SNRNP48, SNRPA, SOX9, SPAG5, SPATA31A7, SRRM2, STARD7, STIP1, SUZ12, SYPL2, TACC3, TADA2A, TAF1D, TAFAZZIN, TBL1XR1,
TCERG1, TECR, TEDC1, TEF, TEFM, TEN1, THOC6, THRAP3, THUMPD1, TIMM17A, TIPARP, TIPRL, TMEM127, TMEM174, TMSB10, TMX2, TNPO1, TOMM70, TOR2A, TOX4, TP53BP1, TPK1, TRAF2, TRAPPC2L, TRIM40,
TRIT1, TRMT1, TRMT10A, TRMT10C, TRMT2A, TRNAU1AP, TUBB4B, TUBD1, TUBE1, TUFM, TUSC2, TWNK, UBA6, UBB, UBE2H, UBE2S, UBE2T, UBIAD1, UMPS, UNC119, UNC50, UQCRB, UQCRQ, USB1, USF2,
USP17L10, USP17L13, USP18, USP6, UVRAG, VPS16, VPS37C, VPS52, VPS53, WDR26, WDR73, WDR86, WRN, XPR1, XRCC2, XRCC4, YTHDF2, ZBTB39, ZC3H10, ZC3H13, ZFC3H1, ZNF285, ZNF428, ZNF98, ZNRD2,
ZRANB2, ZWILCH
